Organism: Mus musculus
Source: Gene Ontology annotations
Aspect: biological process
Evidence codes: IEA electronic annotation

Genes annotated directly (1):
- Traf2 (TNF receptor-associated factor 2): involved in, IEA

Further genes annotated to more specific terms (183):
Tlr2, Il27ra, Ptprc, Tgfb1, Rigi, Il1b, Kmt5b, Trp53bp1, 6030468B19Rik, Cuedc2, Ccr2, Cd96, Sectm1a, B2m, Stat6, Clec7a, Trpm4, Foxp3, Gimap5, Mif, Stx4a, Cd37, Fcgr2b, Gata3, Prkcz,
Clcf1, Pms2, Zpbp2, Mlh1, Lacc1, Spon2, Inava, Ffar2, Il18r1, Atg5, Il17f, Ffar3, Tnfrsf1b, Scimp, Phb1, Bcl6, Hfe, Slc15a4, Htr2a, Cd226, Cd36, Pagr1a, Kmt5c, Il21, Smad7,
Evpl, Ifnb1, Il33, Il4ra, Vpreb3, Paxip1, Tnfaip3, Ddx21, Il18, Cd55b, Nmu, Cd74, Klk7, Il10, Il2, Traf6, Supt6, Hmces, Tgfb2, Atad5, Xbp1, Mir181b-1, Tmbim6, Apoa2, Arg1,
Foxp1, Hmox1, Laptm5, Exosc3, Nod2, Mavs, Shld2, Ivl, Tnfrsf14, Il6, Rtn4, Tnfsf13, Aplf, Tnf, F2rl1, Kit, Dhx36, Cd160, Il13ra2, Il4, Trim6, Malt1, Tfrc, Gpi1, Sash3,
Dnajb9, Mad2l2, Sphk2, Slamf1, Tnfsf4, Plcg2, Tbx21, Dennd1b, Il1r1, Shld3, Cd7, Irf5, Hk1, Tnfrsf4, Irak3, Cd22, Ndfip1, Ddx1, Nlrp3, Cd244a, Jak3, Cd55, Vsir, Nr4a3, Galnt2,
Ifng, Cd86, Cd28, Cd40, Shld1, Ephb2, Pgc, Sirt1, Nsd2, Wnt5a, Il5, Sectm1b, Ticam1, Cd81, Il13, Btk, Tlr9, Clnk, Pkn1, Cgas, Calhm6, Apoa1, Tek, Xcl1, Parp3,
Sema7a, Nmur1, Tlr4, Lilrb4a, Tgfb3, Rbp4, Angpt1, Fzd5, Ppl, Ptpn22, Mir181b-2, Rif1, Phb2, Tril, Arid5a, Rsad2, Prkdc, Cd27, Msh2, Bst2, Il17a, Exosc6, Gimap3, Map3k7, Siglecg,
Tlr3, Pkp3, Ighm, Fcer1g, Hpx, Cd40lg, Mzb1, Trex1

GO term: regulation of production of molecular mediator of immune response
Any process that modulates the frequency, rate, or extent of the production of molecular mediator of immune response.
Identifier: GO:0002700
Parent terms: is a regulation of immune effector process; is a regulation of gene expression
Regulates: regulates production of molecular mediator of immune response
Child terms with annotated genes: regulation of immunoglobulin production (88); negative regulation of production of molecular mediator of immune response (35); positive regulation of production of molecular mediator of immune response (132); regulation of cytokine production involved in immune response (104); regulation of antimicrobial peptide production (8); regulation of granzyme B production (3); regulation of granzyme A production (1)
